Organism: Homo sapiens
Source: Gene Ontology annotations
Aspect: biological process
Evidence codes: IEA electronic annotation

Genes annotated directly (1):
- CRYAB (crystallin alpha B): involved in, IEA

Further genes annotated to more specific terms (64):
CSNK1D RANBP9 CLASP2 ACTB SSNA1 NDE1 STMND1 MAPRE1 NEDD1 TPPP NCKAP5 CEP192 MAP7D3 STMN2 TPPP2 TUBGCP3 CFAP100 TUBG2 BLOC1S2 CCDC66 STMN3 TUBGCP6 TRPV4 TUBGCP5 TUBGCP2
PCNT CCSAP MZT1 KIF19 NIN TPX2 NCKAP5L GOLGA2 SLAIN1 AKAP9 CCDC57 NDEL1 CPAP TUBGCP4 TUBA1A MZT2A ZNF207 CNP STMN1 STMN4 TUBB1 TPPP3 CLASP1 KIF2A MAP4
MZT2B HDGFL3 KIF18A MAPT HAUS2 TUBG1 KIF18B CKAP5 KIF24 KIF2B KIF2C FGF13 SLAIN2 KATNB1

GO term: microtubule polymerization or depolymerization
Assembly or disassembly of microtubules by the addition or removal of tubulin heterodimers from a microtubule.
Identifier: GO:0031109
Synonyms: microtubule dynamics
Parent terms: is a microtubule cytoskeleton organization
Child terms with annotated genes: microtubule depolymerization (17); microtubule polymerization (48)
